axo-dendritic protein transport
Homo sapiens, Harmonizome dataset GO Biological Process Annotations 2023

Link: http://amigo.geneontology.org/amigo/term/GO_0099640
Set type: biological process
Association: gene-biological process associations from curated gene annotations
Measurement: association by literature curation

Genes (8):
KIF5B, KIF5A, MAPK8IP3, MAP1A, HSPB1, DLG2, KIF5C, RAB27B
